# pyrophosphatase activity

Organism: Nakaseomyces glabratus CBS 138
Source: Gene Ontology annotations
Aspect: molecular function
Evidence codes: IEA electronic annotation

Catalysis of the hydrolysis of a pyrophosphate bond (diphosphate bond) between two phosphate groups.

Genes annotated directly (2):
- CAGL0L04422g: enables, IEA
- CAGL0L08602g: enables, IEA

Further genes annotated to more specific terms (133):
CAGL0K12474g, CAGL0F00429g, CDR1, CAGL0H01001g, PDH1, CAGL0K00429g, CAGL0K03113g, CAGL0B04345g, CAGL0D04268g, CAGL0L11198g, PMA1, ADP1, CAGL0F05269g, CAGL0J02728g, CAGL0H01265g, CAGL0K09526g, CAGL0G07689g, CAGL0C03135g, CAGL0I08195g, CAGL0H09526g, TEF1, CAGL0F07887g, CAGL0K07986g, CAGL0I00858g, ROA1,
CAGL0M07447g, SUP35, MDL1, CAGL0H05357g, CAGL0I07029g, CAGL0L02673g, CAGL0A01133g, CAGL0H05071g, CAGL0I09306g, CAGL0E03982g, CAGL0G06270g, YOR1, PEX6, PXA1, CAGL0I05544g, CAGL0E02607g, CAGL0G08085g, CAGL0G05764g, CAGL0I02882g, CAGL0J05412g, CAGL0G06908g, CAGL0L01243g, CAGL0M01408g, CAGL0E04114g, CAGL0L04004g,
CAGL0H04477g, ATM1, CCC2, CAGL0F01529g, CAGL0M01980g, CAGL0G04367g, CAGL0K08294g, STE6, CAGL0G08041g, CAGL0L09581g, PMU3, CAGL0A00517g, CAGL0I02332g, CAGL0J04422g, CCT8, CAGL0K07832g, CAGL0A03498g, CAGL0I07645g, CAGL0M07546g, CAGL0F02079g, CAGL0G04147g, VIP1, CAGL0I03762g, CAGL0E05874g, PXA2,
AUS1, CAGL0L08272g, PDR12, CAGL0K03971g, CAGL0K08932g, CAGL0M02189g, CAGL0H09746g, ENA1, CAGL0D03674g, CAGL0M05423g, CAGL0M03817g, CAGL0K05093g, CAGL0L00715g, CAGL0I04884g, CAGL0A02992g, CAGL0L11814g, CAGL0L11946g, CAGL0F00539g, CAGL0E06292g, CAGL0K08910g, CAGL0M11308g, CAGL0K05511g, CAGL0E03355g, CAGL0C01925g, CAGL0D06292g,
CAGL0J01870g, CAGL0K04983g, CAGL0M12122g, CAGL0E06490g, CAGL0F05643g, CAGL0I08327g, SNQ2, CAGL0M09559g, CAGL0L03652g, GEM1, CAGL0C03113g, PEX1, CAGL0D02838g, CAGL0A02750g, CAGL0D03454g, CAGL0L04598g, YBT1, CAGL0J00715g, CAGL0G05093g, CAGL0K09438g, CAGL0K02431g, CAGL0G08272g, YCF1, CAGL0J06424g, CAGL0D01738g,
CAGL0M06765g, CAGL0F00451g, CAGL0I04312g, CAGL0L01419g, CAGL0K10472g, IPP1, DMC1, CAGL0E04642g

Identifier: GO:0016462
Parent terms: is a hydrolase activity, acting on acid anhydrides, in phosphorus-containing anhydrides
Child terms with annotated genes: exopolyphosphatase activity (1); inorganic diphosphate phosphatase activity (3); thiamine diphosphate phosphatase activity (1); diphosphoinositol-polyphosphate diphosphatase activity (2); bis(5'-nucleosyl)-tetraphosphatase activity (1); nucleoside diphosphate phosphatase activity (2); ribonucleoside triphosphate phosphatase activity (120); mRNA 5'-diphosphatase activity (1); nucleoside triphosphate diphosphatase activity (3); bis(5'-adenosyl)-triphosphatase activity (1); DNA-3'-diphospho-5'-guanosine diphosphatase activity (1); 5'-(N(7)-methyl 5'-triphosphoguanosine)-[mRNA] diphosphatase activity (2); 5'-(N(7)-methylguanosine 5'-triphospho)-[mRNA] hydrolase activity (1)
